Organism: Homo sapiens
Source: Orphanet rare diseases and associated genes

Associated genes (1):
- KCNH2 (potassium voltage-gated channel subfamily H member 2): disease-causing germline mutation(s) (loss of function), PMID:20301308 PMID:24093767

Disease: KCNH2-related isolated congenital long QT syndrome
Identifier: ORPHA:727149
Parent terms: is a Isolated congenital long QT syndrome
